GO term: actin polymerization or depolymerization
Species: Xenopus tropicalis
Database: Gene Ontology annotations
Description: Assembly or disassembly of actin filaments by the addition or removal of actin monomers from a filament.
Identifier: GO:0008154
Parent terms: is a actin filament organization
Child terms with annotated genes: actin filament polymerization (12); actin filament depolymerization (7)
Aspect: biological process
Evidence codes: IBA biological aspect of ancestor; IEA electronic annotation

Genes annotated directly (2):
- evl (Enah/Vasp-like): acts upstream of or within, IEA | involved in, IBA
- vasp (vasodilator stimulated phosphoprotein): acts upstream of or within, IEA | involved in, IBA

Genes annotated directly: involved in, IBA (10):
avil, capg, enah, flii, gsn, LOC100496020, scin, svil, vil1, vill

Further genes annotated to more specific terms (19):
- arpc2 (actin related protein 2/3 complex subunit 2)
- arpc4 (actin related protein 2/3 complex subunit 4)
- catip (ciliogenesis associated TTC17 interacting protein)
- cfl1 (cofilin 1 (non-muscle))
- cfl2 (cofilin 2 (non-muscle))
- cobl (cordon-bleu WH2 repeat protein)
- diaph1 (diaphanous related formin 1)
- diaph2 (diaphanous related formin 2)
- diaph3 (diaphanous related formin 3)
- dstn (destrin, actin depolymerizing factor)
- fam107a (family with sequence similarity 107 member A)
- mical2 (microtubule associated monooxygenase, calponin and LIM domain containing 2)
- mical3 (microtubule associated monooxygenase, calponin and LIM domain containing 3)
- ttc17 (tetratricopeptide repeat domain 17)
- twf1 (twinfilin actin binding protein 1)
- twf2 (twinfilin actin binding protein 2)
- was (WASP actin nucleation promoting factor)
- washc3 (WASH complex subunit 3)
- washc5 (WASH complex subunit 5)
